# Golgi cis cisterna membrane

Organism: Dictyostelium discoideum
Source: Gene Ontology annotations
Aspect: cellular component
Evidence codes: IBA biological aspect of ancestor

The lipid bilayer surrounding any of the thin, flattened compartments that form the cis portion of the Golgi complex.

Genes annotated directly (2):
- DDB_G0291141 (cation diffusion facilitator family protein): is active in, IBA
- DDB_G0269332 (cation diffusion facilitator family protein): is active in, IBA

Identifier: GO:1990674
Synonyms: cis-Golgi cisterna membrane; Golgi apparatus cis cisterna membrane
Parent terms: is a Golgi cisterna membrane; part of Golgi cis cisterna
